EIF2S2 (Homo sapiens): relations recorded in curated interaction databases

EIF2S2 interacts with ACE2 (BioGRID) [PMID 36057605]; AGR2 (BioGRID) [PMID 30575818]; ANKFY1 (BioGRID) [PMID 35831314]; APLP1 (IntAct/BioGRID/HPRD) [PMID 16169070]; APP (IntAct/BioGRID) [PMID 21244100, 21832049, 32814053]; ATAD3B (BioGRID) [PMID 26344197]; ATP5F1C (BioGRID) [PMID 27082860]; ATXN1 (IntAct) [PMID 32814053]; AURKAIP1 (IntAct/BioGRID) [PMID 29568061]; AXL (IntAct/BioGRID) [PMID 35384245]; BAP1 (BioGRID) [PMID 35446349]; BET1 (IntAct/BioGRID) [PMID 29568061]; BIRC3 (BioGRID) [PMID 30948266]; BLZF1 (HPRD) [PMID 11739746]; BRD4 (BioGRID) [PMID 31239290, 32416067]; BRD7 (BioGRID) [PMID 30940648]; BTRC (BioGRID) [PMID 36199071]; BZW2 (IntAct) [PMID 25147208]; CAND1 (IntAct/BioGRID) [PMID 21145461]; CAPRIN1 (BioGRID) [PMID 35271311]; CAPZB (BioGRID) [PMID 35271311]; CCDC90B (IntAct/BioGRID/HPRD) [PMID 16169070]; CD274 (BioGRID) [PMID 32941674]; CDC123 (IntAct/BioGRID) [PMID 26186194, 28514442, 33961781, 35031321]; CDC14A (BioGRID) [PMID 28675297].
EIF2S2 interacts with CDC5L (BioGRID) [PMID 26344197]; CEP126 (IntAct/BioGRID/HPRD) [PMID 16169070]; CFTR (IntAct) [PMID 31324722]; CHMP4B (BioGRID) [PMID 35831314]; CHRNA4 (IntAct) [PMID 32814053]; CIT (BioGRID) [PMID 31586073]; CMTR1 (BioGRID) [PMID 30320910]; COPS7A (IntAct/BioGRID) [PMID 26496610]; CRMP1 (IntAct/BioGRID/HPRD) [PMID 16169070]; CSNK2A1 (BIND/IntAct/BioGRID/HPRD) [PMID 8024572, 12901717, 22113938, 35271311]; CSNK2B (BIND/BioGRID/HPRD) [PMID 12901717]; CTCF (BioGRID) [PMID 35271311]; CUL3 (BioGRID) [PMID 35563538]; CUL7 (BioGRID) [PMID 31343991]; CXCR6 (BioGRID) [PMID 26344197]; CYLD (BioGRID) [PMID 27591049]; CYP1A1 (BioGRID) [PMID 26186194]; DCC (IntAct/BioGRID) [PMID 20434207]; DDRGK1 (BioGRID) [PMID 32807901]; DDX56 (BioGRID) [PMID 26344197]; DDX6 (BioGRID) [PMID 35271311]; DDX60 (IntAct/BioGRID) [PMID 30833792]; DNAJC2 (BioGRID) [PMID 35271311]; DRG1 (BioGRID) [PMID 35271311]; EFTUD2 (BioGRID) [PMID 28515276].
EIF2S2 interacts with EIF2A (BioGRID) [PMID 35831314]; EIF2B1 (HPRD) [PMID 9446619]; EIF2B3 (HPRD) [PMID 16288713]; EIF2B4 (HPRD) [PMID 9446619]; EIF2B5 (HPRD) [PMID 9446619]; EIF2S1 (IntAct/BioGRID/HPRD) [PMID 11041858, 11739746, 16288713, 16932749, 18423202, 22863883 and 7 more]; EIF2S3 (IntAct/BioGRID) [PMID 16288713, 26186194, 26344197, 28514442, 33961781, 35031321 and 2 more]; EIF3A (HPRD) [PMID 18423202]; EIF3B (BioGRID/HPRD) [PMID 18423202, 35271311]; EIF3C (HPRD) [PMID 18423202]; EIF3G (BioGRID) [PMID 35271311]; EIF4G2 (IntAct/HPRD) [PMID 16932749]; EIF5 (BioGRID/HPRD) [PMID 9395514, 10805737, 26344197, 35271311]; EIF5A (BioGRID) [PMID 27082860]; EMC9 (BioGRID) [PMID 35271311]; ESR1 (IntAct/BioGRID) [PMID 20348541, 31527615]; ETF1 (BioGRID) [PMID 26344197]; ETFA (BioGRID) [PMID 26186194]; EXOSC1 (IntAct/BioGRID) [PMID 26496610]; EXOSC4 (IntAct/BioGRID) [PMID 26496610]; EZH2 (BioGRID) [PMID 36517590]; FANCI (BioGRID) [PMID 35831314]; FAU (BioGRID) [PMID 27082860]; FBL (BioGRID) [PMID 26344197]; FBXW7 (BioGRID) [PMID 33658012].
EIF2S2 interacts with FGFR1 (IntAct/BioGRID) [PMID 35384245]; FGFR3 (IntAct/BioGRID) [PMID 35384245]; FLT1 (IntAct/BioGRID) [PMID 35384245]; FLT3 (IntAct/BioGRID) [PMID 35384245]; FLT4 (IntAct/BioGRID) [PMID 35384245]; FZR1 (BioGRID) [PMID 33306668]; G3BP1 (BioGRID) [PMID 26777405]; G3BP2 (BioGRID) [PMID 35271311]; GCN1 (BioGRID) [PMID 22863883]; GSK3A (BioGRID) [PMID 27684187]; GSPT1 (BioGRID) [PMID 35271311]; H2AX (IntAct/BioGRID) [PMID 20000738]; HDAC6 (BioGRID) [PMID 35676659]; HDGF (BioGRID) [PMID 21907836, 27082860]; HMGA1 (IntAct/BioGRID) [PMID 18850631]; HNF4A (BIND) [PMID 14988562]; HOXB5 (BioGRID) [PMID 26186194]; HTT (IntAct) [PMID 32814053]; IGF1R (IntAct/BioGRID) [PMID 35384245]; ILF2 (BioGRID) [PMID 35831314]; ILF3 (BioGRID/HPRD) [PMID 11739746, 35831314]; INS (BioGRID) [PMID 32457219]; JUN (IntAct) [PMID 25609649, 32814053]; KAT5 (IntAct) [PMID 32814053]; KDR (IntAct/BioGRID) [PMID 35384245].
EIF2S2 interacts with KIF23 (BioGRID) [PMID 26344197]; KLHL20 (BioGRID) [PMID 26186194]; KTN1 (IntAct/BioGRID) [PMID 30021884]; LMTK2 (IntAct/BioGRID) [PMID 35384245]; LMTK3 (IntAct/BioGRID) [PMID 35384245]; LTK (IntAct/BioGRID) [PMID 35384245]; LUC7L2 (BioGRID) [PMID 35831314]; MAD2L2 (BioGRID) [PMID 30154076]; MAP3K5 (IntAct) [PMID 32814053]; MAP4K1 (IntAct/BioGRID) [PMID 31980649]; MAPRE1 (BioGRID) [PMID 35271311]; MAPT (IntAct/BioGRID) [PMID 26269332, 35063084]; MAST3 (BioGRID) [PMID 25852190]; MBD5 (BioGRID) [PMID 26186194]; METAP2 (BioGRID) [PMID 35271311]; METTL14 (IntAct/BioGRID) [PMID 29507755]; MMS19 (BioGRID) [PMID 22678362]; MOB3C (BioGRID) [PMID 37536630]; MOSPD2 (IntAct) [PMID 29858488]; MRTO4 (BioGRID) [PMID 26344197]; MTDH (BioGRID) [PMID 22199357]; MYC (BioGRID) [PMID 29467282, 35013218]; MYCN (BioGRID) [PMID 35013218]; MYL9 (BioGRID) [PMID 26344197]; NAA10 (IntAct) [PMID 15496142].
EIF2S2 interacts with NCAPD3 (BioGRID) [PMID 26344197]; NCK1 (BioGRID/HPRD) [PMID 11959995]; NDUFV2 (IntAct) [PMID 32814053]; NEMF (BioGRID) [PMID 26344197]; NFX1 (BioGRID) [PMID 31059266]; NFYA (BioGRID) [PMID 35831314]; NGF (IntAct) [PMID 32814053]; NHLRC2 (BioGRID) [PMID 31594818]; NOP56 (BioGRID) [PMID 26344197]; NOP58 (BioGRID) [PMID 26344197]; NPM1 (BioGRID) [PMID 27082860]; NR2C2 (BioGRID) [PMID 30463901]; NSA2 (BioGRID) [PMID 26344197]; NTRK1 (BioGRID) [PMID 25921289]; NUPR1 (BioGRID) [PMID 32780723]; OGT (BioGRID) [PMID 32994395]; PA2G4 (BioGRID) [PMID 27082860]; PAK4 (IntAct) [PMID 29100370]; PARP1 (BioGRID) [PMID 35013556]; PAXIP1 (BioGRID) [PMID 22990118]; PCBP1 (BioGRID) [PMID 27684187]; PDS5B (BioGRID) [PMID 35831314]; PHB1 (BioGRID) [PMID 27025967]; PLEKHA4 (BioGRID) [PMID 31091453]; PLEKHM1 (IntAct/BioGRID/HPRD) [PMID 16169070].
EIF2S2 interacts with PRKCB (IntAct/BioGRID) [PMID 31980649]; PRKDC (BioGRID/HPRD) [PMID 9442054, 11739746, 35831314]; PRKN (BioGRID) [PMID 35256949, 35509820]; PRMT1 (BioGRID) [PMID 34728620]; PRMT7 (IntAct/BioGRID) [PMID 26186194, 28514442, 30699057, 33961781]; PRNP (BioGRID) [PMID 36543142]; PRPF8 (BioGRID) [PMID 28515276]; PSPC1 (BioGRID) [PMID 35271311]; PTPN11 (IntAct) [PMID 35384245]; PTPN6 (BioGRID) [PMID 28675297]; RAB11A (IntAct/BioGRID) [PMID 29568061]; RAB6A (IntAct) [PMID 32814053]; RAB9A (IntAct/BioGRID) [PMID 29568061]; RABGGTA (BioGRID) [PMID 35831314]; RACK1 (BioGRID) [PMID 35271311]; RAD18 (BioGRID) [PMID 27377895]; RAF1 (IntAct) [PMID 37045861]; RAN (BioGRID) [PMID 27082860]; RARA (BioGRID) [PMID 27082860]; RBM39 (BioGRID) [PMID 35271311]; RBM42 (BioGRID) [PMID 35271311]; RBM8A (BioGRID) [PMID 35271311]; RECQL4 (BioGRID) [PMID 29229926]; RIOK1 (BioGRID) [PMID 21081503]; RNF2 (BioGRID) [PMID 24457600].
EIF2S2 interacts with RNF26 (BioGRID) [PMID 26186194]; RNF8 (BioGRID) [PMID 35831895]; ROR1 (IntAct/BioGRID) [PMID 35384245]; ROS1 (IntAct/BioGRID) [PMID 35384245]; RPA1 (BioGRID) [PMID 24332808]; RPA2 (BioGRID) [PMID 24332808]; RPA3 (BioGRID) [PMID 24332808]; RPL15 (BioGRID) [PMID 26344197]; RPL37A (BioGRID) [PMID 26344197]; RPL5 (BioGRID) [PMID 35271311]; RPS10 (BioGRID) [PMID 27082860]; RPS11 (BioGRID) [PMID 35271311]; RPS12 (BioGRID) [PMID 27082860]; RPS16 (BioGRID) [PMID 35271311]; RPS19 (BioGRID) [PMID 27082860]; RPS27A (BioGRID) [PMID 27082860]; RPS6KB2 (BioGRID) [PMID 25324306]; SELENOF (BioGRID) [PMID 35831314]; SERPINB5 (BioGRID) [PMID 26186194]; SFXN1 (IntAct/BioGRID) [PMID 29568061]; SMARCB1 (IntAct) [PMID 30108113]; SNRNP70 (BioGRID) [PMID 29802200]; SNW1 (IntAct) [PMID 20467437]; SORL1 (IntAct) [PMID 32814053]; SRP19 (BioGRID) [PMID 35271311].
EIF2S2 interacts with SRP68 (BioGRID) [PMID 35271311]; SRP72 (BioGRID) [PMID 35271311]; SRP9 (BioGRID) [PMID 35271311]; STAU1 (BioGRID) [PMID 30948266]; STIP1 (BioGRID) [PMID 27082860]; STK38L (IntAct) [PMID 30108113]; SUB1 (BioGRID) [PMID 26344197]; SUZ12 (BioGRID) [PMID 24457600]; TAF1 (BIND) [PMID 12808131]; TEK (IntAct/BioGRID) [PMID 35384245]; TIPARP (BioGRID) [PMID 35439318]; TLE1 (IntAct/BioGRID/HPRD) [PMID 16169070]; TNIP2 (BioGRID) [PMID 27609421]; TOMM20 (IntAct/BioGRID) [PMID 29568061]; TOMM22 (IntAct/BioGRID) [PMID 29568061]; TOP2A (BioGRID) [PMID 35271311]; TOR1B (BioGRID) [PMID 33961781]; TP53 (IntAct/BioGRID/HPRD) [PMID 16169070, 31152661]; TRIM25 (BioGRID) [PMID 29117863]; TRIM28 (BioGRID) [PMID 29955894]; TRIM31 (BioGRID) [PMID 34650049]; TRIM67 (BioGRID) [PMID 36215168]; TUBA1A (IntAct/BioGRID) [PMID 29568061]; TULP3 (BioGRID) [PMID 33187986]; TXNL1 (BioGRID) [PMID 35831314].
EIF2S2 interacts with UBA52 (BioGRID) [PMID 27082860]; UBB (BioGRID) [PMID 27082860]; UBC (BioGRID) [PMID 27082860]; UBE2O (BioGRID) [PMID 36273042]; UBQLN2 (BioGRID) [PMID 30442662]; UFL1 (BioGRID) [PMID 32807901]; UGGT1 (BioGRID) [PMID 35831314]; UNC119 (IntAct/BioGRID/HPRD) [PMID 16169070]; UPF1 (IntAct/BioGRID/HPRD) [PMID 18423202]; USP10 (BioGRID) [PMID 32382008]; USP14 (BioGRID) [PMID 30425250]; VAT1 (BioGRID) [PMID 27082860]; VPS26A (BioGRID) [PMID 35831314]; WDR5 (BioGRID) [PMID 33022573]; XPO1 (BioGRID) [PMID 26673895]; XRCC5 (BioGRID/HPRD) [PMID 11739746, 35831314]; XRCC6 (BioGRID) [PMID 35831314]; ZBTB16 (IntAct/BioGRID/HPRD) [PMID 16169070]; ZC3H18 (BioGRID) [PMID 29298432]; ZCCHC7 (BioGRID) [PMID 26186194]; ZDHHC5 (IntAct) [PMID 31402609]; ZRANB1 (BioGRID) [PMID 35944360].
EIF2S2 is in a complex with EIF2S1 (IntAct/CORUM) [PMID 9442054, 14681455, 16288713, 18639529, 23063529]; EIF2S3 (IntAct/CORUM) [PMID 9442054, 14681455, 16288713, 18639529, 23063529]; ILF2 (CORUM) [PMID 9442054]; ILF3 (CORUM) [PMID 9442054]; PRKDC (CORUM) [PMID 9442054]; XRCC5 (CORUM) [PMID 9442054]; XRCC6 (CORUM) [PMID 9442054].